SLC7A11 (Homo sapiens): relations recorded in MSigDB transcription factor motif sets

SLC7A11 has its expression controlled by CEBPB; CEBPD; FOXO4; LEF1; MEIS1; NR3C1; POU2F1; REPIN1; TCF3; VSX1; ZEB1.